# secondary palate development

Organism: Mus musculus
Source: Gene Ontology annotations
Aspect: biological process
Evidence codes: IEA electronic annotation; IMP mutant phenotype; ISO sequence orthology; ISS sequence or structural similarity

The biological process whose specific outcome is the progression of the secondary palate from an initial condition to its mature state. This process begins with the formation of the structure and ends with the mature structure. The secondary palate is the part of the palate formed from the fusion of the two palatine shelves, extensions of the maxillary prominences.

Genes annotated directly (9):
- Tgfbr3 (transforming growth factor, beta receptor III): involved in, IMP PMID:17295310
- Smad4 (SMAD family member 4): involved in, IMP PMID:14691138
- Tgfb3 (transforming growth factor, beta 3): involved in, IMP PMID:10433915; IMP PMID:14691138; IMP PMID:28912269; IMP PMID:7493021; 1 more
- Lef1 (lymphoid enhancer binding factor 1): involved in, IMP PMID:14691138
- Tgfbr2 (transforming growth factor, beta receptor II): involved in, IMP PMID:12975342
- Smad2 (SMAD family member 2): involved in, IMP PMID:14691138
- Tgfb2 (transforming growth factor, beta 2): involved in, IMP PMID:9217007
- Lrrc32 (leucine rich repeat containing 32): involved in, IMP PMID:28912269
- Wnt11 (WNT family member 11): involved in, ISS; IEA; ISO

Genes annotated directly: involved in, IEA; ISO (5):
Chd7, Wnt3a, Wnt5a, Wnt7a, Wnt8a

Further genes annotated to more specific terms (14):
Dlg1, Foxe1, Jag2, Col11a2, Tshz1, Tbx1, Gabrb3, Fzd1, Arl15, Mmp25, Itgb6, Itgb8, Fzd2, Sox11

Identifier: GO:0062009
Parent terms: is a roof of mouth development
Child terms with annotated genes: hard palate development (11); soft palate development (6); epithelial cell apoptotic process involved in palatal shelf morphogenesis (1)
